Organism: Aspergillus nidulans FGSC A4
Source: Gene Ontology annotations
Aspect: molecular function
Evidence codes: IEA electronic annotation

Genes annotated directly (1):
- ANIA_06272 (NADPH-adrenodoxin reductase): enables, IEA

Further genes annotated to more specific terms (1):
tah18

GO term: oxidoreductase activity, acting on iron-sulfur proteins as donors, NAD or NADP as acceptor
Catalysis of an oxidation-reduction (redox) reaction in which an iron-sulfur protein acts as a hydrogen or electron donor and reduces NAD or NADP.
Identifier: GO:0016731
Parent terms: is a oxidoreductase activity, acting on iron-sulfur proteins as donors
Child terms with annotated genes: NADPH-iron-sulfur [2Fe-2S] protein oxidoreductase activity (1)
